Set: TG(18:1(11Z)/22:2(13Z,16Z)/20:3(5Z,8Z,11Z))
Species: Homo sapiens
Database: Harmonizome dataset HMDB Metabolites of Enzymes
Link: http://www.hmdb.ca/metabolites/HMDB49495
Set type: metabolite
Association: protein-metabolite associations by manual literature curation
Measurement: association by literature curation

Genes (34):
PNLIPRP2, PNLIPRP1, APOA4, MOGAT1, CPT1A, PLB1, APOA1, PNLIP, CD36, DGAT1, SLC27A1, LIPE, LIPG, APOB, MGLL, CEL, LIPA, MOGAT3, CPT1B, MOGAT2, APOE, APOC3, PNPLA3, CPT2, LIPF,
LPL, P4HB, PNPLA4, CETP, MTTP, APOA5, LIPC, CES1, DGAT2
